GO term: rubredoxin-NAD+ reductase activity
Species: Escherichia coli K-12
Database: Gene Ontology annotations
Description: Catalysis of the reaction: 2 reduced [rubredoxin] + NAD+ + H+ = 2 oxidized [rubredoxin] + NADH.
Identifier: GO:0015044
Synonyms: NADH:rubredoxin reductase activity
Parent terms: is a rubredoxin-NAD(P)H reductase activity
Aspect: molecular function
Evidence codes: IDA direct assay

Genes annotated directly (1):
- norW (NADH:flavorubredoxin reductase): enables, IDA PMID:11123953
